Elevated expression in liver (tissue) (part 1 of 2)
Homo sapiens, Human Protein Atlas

Genes (980):
- ENSG00000273171: (tissue enriched, 1.1 nTPM)
- ADI1: (tissue enhanced, 552.4 nTPM)
- SPRN: (group enriched, 7.3 nTPM)
- ENTPD5 (ectonucleoside triphosphate diphosphohydrolase 5): (tissue enhanced, 246.5 nTPM)
- SAA2-SAA4 (SAA2-SAA4 readthrough): (tissue enriched, 95.6 nTPM)
- NR1I3: (tissue enriched, 158.8 nTPM)
- RTP3: (tissue enriched, 111.0 nTPM)
- DNMT3L: (tissue enhanced, 1.8 nTPM)
- TMDD1 (transmembrane and death domain 1): (group enriched, 1.4 nTPM)
- REEP6: (tissue enhanced, 523.4 nTPM)
- ABCD3: (tissue enhanced, 118.4 nTPM)
- PROS1: (tissue enhanced, 264.9 nTPM)
- CFHR2: (tissue enriched, 1262.2 nTPM)
- UGT1A9: (group enriched, 183.6 nTPM)
- SLC22A10: (tissue enriched, 94.9 nTPM)
- SCARB1: (group enriched, 66.0 nTPM)
- CYP2B6: (tissue enriched, 549.6 nTPM)
- C1RL: (tissue enhanced, 134.2 nTPM)
- DDTL: (tissue enhanced, 57.8 nTPM)
- MBL2: (tissue enriched, 262.8 nTPM)
- CLYBL: (tissue enhanced, 99.8 nTPM)
- SLC27A5: (tissue enriched, 989.3 nTPM)
- ORMDL3: (tissue enhanced, 225.6 nTPM)
- SOD1: (tissue enhanced, 1537.1 nTPM)
- RTN4RL2 (reticulon 4 receptor like 2): (group enriched, 37.8 nTPM)
- SLC9B2: (tissue enhanced, 36.2 nTPM)
- KLF15: (tissue enhanced, 88.7 nTPM)
- MT1H: (tissue enhanced, 1081.3 nTPM)
- SUCLG2: (tissue enhanced, 259.9 nTPM)
- CHAD: (tissue enhanced, 36.8 nTPM)
- PGCKA1: (tissue enhanced, 33.6 nTPM)
- SLC47A1: (tissue enhanced, 97.0 nTPM)
- CAPN12 (calpain 12): (group enriched, 25.9 nTPM)
- ACOT13: (tissue enhanced, 28.6 nTPM)
- UAP1: (tissue enhanced, 93.9 nTPM)
- SMOC1: (tissue enhanced, 58.0 nTPM)
- HPR: (tissue enriched, 758.6 nTPM)
- AQP11: (tissue enhanced, 15.1 nTPM)
- RHOD: (tissue enhanced, 124.9 nTPM)
- BHMT2: (group enriched, 401.8 nTPM)
- ACSL5: (tissue enhanced, 159.5 nTPM)
- SLC46A3: (tissue enhanced, 89.8 nTPM)
- SYT12: (group enriched, 21.4 nTPM)
- ANGPTL6: (tissue enriched, 29.3 nTPM)
- APOL6: (tissue enhanced, 43.5 nTPM)
- ACOT12: (tissue enriched, 94.1 nTPM)
- PCSK9: (tissue enriched, 47.5 nTPM)
- GSTM1: (tissue enhanced, 569.8 nTPM)
- MTHFD2L: (tissue enhanced, 3.5 nTPM)
- NEK6 (NIMA related kinase 6): (tissue enhanced, 64.3 nTPM)
- CRHBP: (tissue enhanced, 155.7 nTPM)
- GBP1: (tissue enhanced, 82.4 nTPM)
- P2RX3: (tissue enhanced, 1.6 nTPM)
- UGT2A2: (group enriched, 9.2 nTPM)
- ITIH4: (tissue enriched, 1743.0 nTPM)
- FGGY: (tissue enhanced, 70.7 nTPM)
- TRIM55: (group enriched, 35.5 nTPM)
- RIPPLY1: (tissue enhanced, 5.4 nTPM)
- SCP2: (tissue enhanced, 1042.5 nTPM)
- PRAP1: (group enriched, 718.1 nTPM)
- FGG: (tissue enriched, 15475.1 nTPM)
- CD14: (tissue enhanced, 425.8 nTPM)
- ISOC2: (tissue enhanced, 262.8 nTPM)
- CRYL1: (tissue enhanced, 237.5 nTPM)
- ACAA2: (tissue enhanced, 945.6 nTPM)
- CYP2C9: (tissue enriched, 1607.6 nTPM)
- FGF23: (tissue enhanced, 4.7 nTPM)
- DCDC1: (tissue enhanced, 2.6 nTPM)
- F10: (tissue enhanced, 149.7 nTPM)
- LBX2: (group enriched, 9.1 nTPM)
- TMPRSS6: (tissue enriched, 129.5 nTPM)
- DIO1: (group enriched, 173.3 nTPM)
- ACSM3: (tissue enhanced, 166.3 nTPM)
- ENTPD8 (ectonucleoside triphosphate diphosphohydrolase 8): (tissue enhanced, 15.0 nTPM)
- ELOVL2: (tissue enhanced, 49.1 nTPM)
- LPA: (tissue enriched, 71.8 nTPM)
- TRIM15: (group enriched, 16.2 nTPM)
- UGT1A6: (group enriched, 134.2 nTPM)
- GPX2: (tissue enhanced, 616.4 nTPM)
- TKFC: (tissue enhanced, 108.3 nTPM)
- PLIN2: (tissue enhanced, 845.8 nTPM)
- AZGP1: (tissue enhanced, 2621.1 nTPM)
- LOC128125822: (tissue enhanced, 35.7 nTPM)
- KHK: (group enriched, 173.3 nTPM)
- ONECUT1: (group enriched, 12.2 nTPM)
- TCAIM: (tissue enhanced, 40.1 nTPM)
- UGDH: (tissue enhanced, 128.7 nTPM)
- PLGLB1: (tissue enhanced, 234.5 nTPM)
- PIK3AP1: (tissue enhanced, 77.8 nTPM)
- ALDH4A1: (tissue enhanced, 438.6 nTPM)
- FYB2: (tissue enhanced, 16.0 nTPM)
- H4C11: (tissue enhanced, 17.6 nTPM)
- SEPHS2: (tissue enhanced, 377.1 nTPM)
- SLC25A25: (tissue enhanced, 108.5 nTPM)
- ALDH1L1: (tissue enhanced, 345.7 nTPM)
- COLEC11: (tissue enhanced, 108.9 nTPM)
- TTC38: (tissue enhanced, 226.4 nTPM)
- IDH1: (tissue enhanced, 501.4 nTPM)
- PEBP1: (tissue enhanced, 1946.9 nTPM)
- GDF2: (tissue enriched, 17.4 nTPM)
- GALT: (tissue enhanced, 44.3 nTPM)
- SLC2A4RG: (tissue enhanced, 85.5 nTPM)
- C5: (tissue enriched, 418.8 nTPM)
- RPRD1B: (tissue enhanced, 74.0 nTPM)
- CFH: (tissue enriched, 1585.8 nTPM)
- PRAMEF33: (tissue enriched, 1.0 nTPM)
- DECR1: (tissue enhanced, 70.1 nTPM)
- GRAMD4: (tissue enhanced, 167.3 nTPM)
- ABCB11: (tissue enriched, 75.3 nTPM)
- ACSM5: (tissue enriched, 258.6 nTPM)
- TEX30: (group enriched, 37.4 nTPM)
- TMEM176B: (tissue enriched, 1555.3 nTPM)
- DNAJC22: (tissue enhanced, 17.3 nTPM)
- MMACHC: (tissue enhanced, 16.2 nTPM)
- ACOT1: (tissue enhanced, 41.6 nTPM)
- HNF4A: (group enriched, 112.7 nTPM)
- C3orf85: (tissue enhanced, 18.5 nTPM)
- BBOX1: (group enriched, 123.3 nTPM)
- FUOM: (tissue enriched, 233.2 nTPM)
- PLG: (tissue enriched, 2479.5 nTPM)
- CYP1A1: (tissue enhanced, 61.8 nTPM)
- HJV: (group enriched, 223.7 nTPM)
- CLCN5: (group enriched, 15.8 nTPM)
- ACADS: (tissue enhanced, 253.5 nTPM)
- ELOVL6: (tissue enhanced, 31.1 nTPM)
- GCLC: (tissue enhanced, 142.2 nTPM)
- FMO4 (flavin containing dimethylaniline monoxygenase 4): (group enriched, 57.3 nTPM)
- BAAT: (tissue enriched, 674.5 nTPM)
- FGFR4: (tissue enhanced, 81.5 nTPM)
- TIPE1: (tissue enhanced, 33.1 nTPM)
- CPN1: (tissue enriched, 73.2 nTPM)
- GDA: (group enriched, 57.4 nTPM)
- SLC25A15 (solute carrier family 25 member 15): (tissue enhanced, 99.4 nTPM)
- SHMT1: (tissue enhanced, 375.9 nTPM)
- UGT1A4: (tissue enriched, 367.8 nTPM)
- DHRS1: (tissue enhanced, 59.4 nTPM)
- NADK2: (tissue enriched, 306.9 nTPM)
- SULT1E1: (tissue enhanced, 34.7 nTPM)
- SLC67A1: (tissue enhanced, 80.8 nTPM)
- AMDHD1: (tissue enhanced, 58.4 nTPM)
- ACBD4: (tissue enhanced, 90.7 nTPM)
- GLOD5: (group enriched, 7.6 nTPM)
- SHH: (tissue enhanced, 12.5 nTPM)
- NR1I2: (group enriched, 44.3 nTPM)
- NPW: (tissue enriched, 25.1 nTPM)
- IGSF9: (tissue enhanced, 26.0 nTPM)
- GJB1 (gap junction protein beta 1): (group enriched, 374.9 nTPM)
- GLDC: (tissue enriched, 172.7 nTPM)
- SAA1 (serum amyloid A1): (tissue enriched, 54032.7 nTPM)
- UNC5CL: (group enriched, 50.3 nTPM)
- ADH1C: (group enriched, 1927.2 nTPM)
- INHBC: (tissue enriched, 154.2 nTPM)
- HAMP: (tissue enriched, 3623.6 nTPM)
- HAPLN4: (group enriched, 11.7 nTPM)
- TP53INP1: (tissue enhanced, 95.3 nTPM)
- CTH: (tissue enriched, 115.0 nTPM)
- TST: (tissue enhanced, 555.5 nTPM)
- MSRA: (tissue enhanced, 61.6 nTPM)
- CYP3A7-CYP3A51P: (tissue enriched, 11.9 nTPM)
- ARMC6: (tissue enriched, 111.9 nTPM)
- ABCG8: (group enriched, 45.8 nTPM)
- APOH: (tissue enriched, 16781.5 nTPM)
- CYP2E1: (tissue enriched, 9697.0 nTPM)
- DNASE1L3: (group enriched, 253.4 nTPM)
- CHRNA4: (tissue enriched, 82.6 nTPM)
- MFSD2A: (tissue enhanced, 153.9 nTPM)
- MTHFD1 (methylenetetrahydrofolate dehydrogenase, cyclohydrolase and formyltetrahydrofolate synthetase 1): (tissue enriched, 318.5 nTPM)
- F13B: (tissue enriched, 187.2 nTPM)
- CYP2A6: (tissue enriched, 1507.9 nTPM)
- FCN2: (group enriched, 93.1 nTPM)
- TTPA: (tissue enriched, 154.2 nTPM)
- ACOX2: (tissue enriched, 165.8 nTPM)
- SERPINF2: (tissue enriched, 1497.5 nTPM)
- C4B: (group enriched, 262.1 nTPM)
- TTC36 (tetratricopeptide repeat domain 36): (tissue enriched, 235.3 nTPM)
- CES3 (carboxylesterase 3): (tissue enhanced, 51.1 nTPM)
- GLUD1: (group enriched, 860.3 nTPM)
- SDF2L1: (tissue enhanced, 167.9 nTPM)
- DHCR24: (tissue enhanced, 583.3 nTPM)
- APOC1: (tissue enriched, 18659.9 nTPM)
- PEMT: (tissue enhanced, 259.1 nTPM)
- SLC25A10: (tissue enhanced, 179.7 nTPM)
- ANG: (tissue enriched, 2816.4 nTPM)
- TMT1B: (tissue enhanced, 267.4 nTPM)
- ACY1: (group enriched, 257.3 nTPM)
- TBX15: (tissue enhanced, 43.7 nTPM)
- CRLS1: (tissue enhanced, 158.4 nTPM)
- APOA1: (tissue enriched, 20151.0 nTPM)
- CYP2C8: (tissue enriched, 2014.2 nTPM)
- CYP3A5: (tissue enhanced, 319.4 nTPM)
- ALDH6A1: (group enriched, 342.8 nTPM)
- AR: (tissue enhanced, 35.8 nTPM)
- SLC17A9 (solute carrier family 17 member 9): (tissue enhanced, 38.5 nTPM)
- TMEM220: (tissue enhanced, 96.8 nTPM)
- RBP5: (group enriched, 329.2 nTPM)
- IL32: (tissue enhanced, 830.9 nTPM)
- NPC1L1: (group enriched, 46.6 nTPM)
- DEPDC7: (group enriched, 69.2 nTPM)
- SLCO1B1: (tissue enriched, 502.3 nTPM)
- MTARC2: (tissue enhanced, 208.6 nTPM)
- C6: (tissue enriched, 588.3 nTPM)
- USH2A: (group enriched, 6.5 nTPM)
- ADGRG7: (group enriched, 23.1 nTPM)
- AFMID: (tissue enhanced, 166.7 nTPM)
- SLC37A4: (tissue enhanced, 134.4 nTPM)
- CYP39A1: (tissue enriched, 92.8 nTPM)
- WDR72: (tissue enhanced, 30.9 nTPM)
- ENSG00000289697: (tissue enriched, 158.5 nTPM)
- HSD17B11: (tissue enhanced, 225.9 nTPM)
- SLC45A2: (tissue enhanced, 1.2 nTPM)
- IGFBP1: (tissue enriched, 1120.5 nTPM)
- ST20-MTHFS (ST20-MTHFS readthrough): (tissue enhanced, 90.0 nTPM)
- OTC: (group enriched, 353.1 nTPM)
- QPRT: (tissue enhanced, 220.5 nTPM)
- TSLP: (tissue enhanced, 10.8 nTPM)
- SLCO2B1: (tissue enhanced, 214.5 nTPM)
- OAF: (tissue enriched, 407.9 nTPM)
- FOXA3: (group enriched, 60.4 nTPM)
- SHFL: (tissue enhanced, 100.5 nTPM)
- MT2A: (tissue enhanced, 15847.5 nTPM)
- POLD4: (tissue enhanced, 198.2 nTPM)
- ABHD6: (tissue enhanced, 60.7 nTPM)
- SLC2A2: (tissue enriched, 781.9 nTPM)
- HMGCR: (tissue enhanced, 98.8 nTPM)
- CFHR1: (tissue enriched, 1937.3 nTPM)
- PON1 (paraoxonase 1): (tissue enriched, 498.0 nTPM)
- SUGCT: (tissue enhanced, 26.6 nTPM)
- AKR1C4: (tissue enriched, 670.3 nTPM)
- ORM2: (tissue enriched, 8192.9 nTPM)
- ADAMTSL2: (tissue enhanced, 35.6 nTPM)
- GNPNAT1: (tissue enhanced, 72.1 nTPM)
- SPP2 (secreted phosphoprotein 2): (tissue enriched, 484.9 nTPM)
- DHCR7: (tissue enhanced, 112.5 nTPM)
- ALAS1: (tissue enhanced, 513.2 nTPM)
- DAO: (group enriched, 139.9 nTPM)
- RELN (reelin): (group enriched, 12.6 nTPM)
- SDS: (tissue enriched, 971.8 nTPM)
- TMEM37: (tissue enhanced, 94.5 nTPM)
- SEBOX: (tissue enhanced, 1.1 nTPM)
- IL17RB: (group enriched, 31.1 nTPM)
- ECI2: (tissue enhanced, 395.0 nTPM)
- ALDH1B1: (tissue enhanced, 161.4 nTPM)
- MGST1: (tissue enhanced, 2898.8 nTPM)
- SLC51A (solute carrier family 51 member A): (group enriched, 66.7 nTPM)
- TNFSF14: (group enriched, 92.6 nTPM)
- NIT2: (tissue enhanced, 24.7 nTPM)
- SLC22A7: (tissue enriched, 419.3 nTPM)
- GYS2: (tissue enriched, 162.5 nTPM)
- C3: (tissue enriched, 5062.4 nTPM)
- PROSER2: (tissue enhanced, 40.0 nTPM)
- TFR2: (tissue enriched, 313.5 nTPM)
- HGD (homogentisate 1,2-dioxygenase): (group enriched, 703.2 nTPM)
- CHST13: (group enriched, 54.8 nTPM)
- ENSG00000273047: (tissue enriched, 7.0 nTPM)
- CRYZ: (tissue enhanced, 264.3 nTPM)
- KMO: (group enriched, 85.6 nTPM)
- ASCL1: (tissue enhanced, 10.4 nTPM)
- MT1B: (tissue enriched, 19.5 nTPM)
- VNN1: (group enriched, 204.4 nTPM)
- UGT2B10: (tissue enriched, 218.6 nTPM)
- EXOC3L4: (tissue enhanced, 20.9 nTPM)
- SLC17A2: (tissue enriched, 74.4 nTPM)
- KCNN2: (tissue enhanced, 30.0 nTPM)
- POR: (tissue enhanced, 292.8 nTPM)
- ECHDC3: (tissue enhanced, 157.5 nTPM)
- IRF7: (tissue enhanced, 38.7 nTPM)
- ENSG00000249590: (tissue enhanced, 1.8 nTPM)
- CP: (tissue enriched, 1750.2 nTPM)
- CFHR4: (tissue enriched, 95.0 nTPM)
- NEU4: (tissue enriched, 78.7 nTPM)
- ACMSD (aminocarboxymuconate semialdehyde decarboxylase): (group enriched, 151.9 nTPM)
- AADAT: (tissue enhanced, 62.7 nTPM)
- OMP: (tissue enhanced, 1.3 nTPM)
- SEPSECS: (tissue enhanced, 24.4 nTPM)
- SDC1: (tissue enhanced, 471.7 nTPM)
- HP: (tissue enriched, 55848.1 nTPM)
- TNFSF11: (tissue enhanced, 3.9 nTPM)
- UGP2 (UDP-glucose pyrophosphorylase 2): (tissue enhanced, 802.6 nTPM)
- AKR1C1: (tissue enhanced, 581.4 nTPM)
- CPS1: (tissue enriched, 994.6 nTPM)
- SLC41A2: (tissue enhanced, 86.0 nTPM)
- DMRTA1: (tissue enhanced, 7.8 nTPM)
- DUSP10: (tissue enhanced, 30.8 nTPM)
- SLC28A1: (group enriched, 106.7 nTPM)
- MOCOS: (tissue enhanced, 14.9 nTPM)
- SLC22A1: (tissue enriched, 595.7 nTPM)
- FGB: (tissue enriched, 16764.8 nTPM)
- GCDH: (tissue enhanced, 86.6 nTPM)
- PZP: (tissue enriched, 76.4 nTPM)
- MGST2: (tissue enhanced, 366.8 nTPM)
- C2orf72: (group enriched, 18.9 nTPM)
- NR5A2: (group enriched, 36.1 nTPM)
- ASS1: (group enriched, 1907.1 nTPM)
- FZD5: (tissue enhanced, 21.2 nTPM)
- CDA: (tissue enhanced, 80.9 nTPM)
- PECR: (tissue enriched, 149.7 nTPM)
- ZNF684: (tissue enhanced, 12.0 nTPM)
- ERLIN1: (tissue enhanced, 106.7 nTPM)
- ADH6: (tissue enriched, 657.9 nTPM)
- GADD45G: (tissue enhanced, 333.6 nTPM)
- GSTO1: (tissue enhanced, 614.1 nTPM)
- AFP: (tissue enriched, 3.4 nTPM)
- SERPINA7: (tissue enriched, 263.9 nTPM)
- UGT2B7: (group enriched, 1507.2 nTPM)
- HPD: (tissue enriched, 2365.4 nTPM)
- MASP2: (tissue enriched, 452.9 nTPM)
- SNX10: (tissue enhanced, 41.1 nTPM)
- ADH1A: (tissue enriched, 2559.5 nTPM)
- PPARGC1A: (tissue enhanced, 41.7 nTPM)
- DERA: (tissue enhanced, 97.7 nTPM)
- SERPINA10 (serpin family A member 10): (tissue enriched, 320.0 nTPM)
- RDH5: (tissue enhanced, 55.1 nTPM)
- PNPO: (tissue enhanced, 82.9 nTPM)
- ATOH7: (group enriched, 2.9 nTPM)
- BDH1: (tissue enriched, 302.0 nTPM)
- TRIM40: (group enriched, 1.4 nTPM)
- CISH (cytokine inducible SH2 containing protein): (tissue enhanced, 59.2 nTPM)
- CYP27A1: (group enriched, 575.4 nTPM)
- HSD3B7: (tissue enriched, 131.6 nTPM)
- ADH1B: (tissue enhanced, 5476.4 nTPM)
- APOL1: (tissue enhanced, 168.3 nTPM)
- MAMDC4: (tissue enhanced, 31.0 nTPM)
- ABCC3: (tissue enhanced, 49.3 nTPM)
- KLB: (tissue enhanced, 16.6 nTPM)
- RGN: (group enriched, 358.7 nTPM)
- APOF: (tissue enriched, 389.4 nTPM)
- SERINC2 (serine incorporator 2): (tissue enhanced, 241.0 nTPM)
- GALK1: (tissue enhanced, 98.5 nTPM)
- MT1G: (tissue enhanced, 6501.2 nTPM)
- ACO1: (tissue enhanced, 125.8 nTPM)
- SLC6A12: (group enriched, 68.3 nTPM)
- GPLD1: (tissue enriched, 43.1 nTPM)
- CPN2 (carboxypeptidase N subunit 2): (tissue enriched, 204.5 nTPM)
- SERPIND1: (tissue enriched, 1171.6 nTPM)
- HS3ST3B1: (tissue enhanced, 26.6 nTPM)
- ANKS4B: (group enriched, 13.0 nTPM)
- RND1: (tissue enhanced, 119.8 nTPM)
- QDPR: (group enriched, 209.2 nTPM)
- KLKB1: (tissue enriched, 306.8 nTPM)
- PI4K2B: (tissue enhanced, 54.1 nTPM)
- ZGPAT: (tissue enriched, 123.4 nTPM)
- CHI3L1: (tissue enhanced, 423.6 nTPM)
- PYGL: (tissue enhanced, 136.2 nTPM)
- PXMP2: (tissue enhanced, 294.8 nTPM)
- SLC22A9: (tissue enriched, 43.3 nTPM)
- LRRC3: (tissue enhanced, 15.1 nTPM)
- EPB41L4B: (tissue enhanced, 83.1 nTPM)
- FMO5: (tissue enriched, 638.8 nTPM)
- EFNA1: (tissue enhanced, 476.5 nTPM)
- SLC2A9: (tissue enhanced, 20.0 nTPM)
- SERPINA1: (tissue enriched, 31416.7 nTPM)
- CYP2C19: (tissue enriched, 178.0 nTPM)
- AGXT: (tissue enriched, 1191.5 nTPM)
- ADAMTS13: (tissue enhanced, 62.5 nTPM)
- CCDC198: (tissue enhanced, 35.6 nTPM)
- HEPACAM: (tissue enhanced, 15.0 nTPM)
- DCPS: (tissue enhanced, 79.5 nTPM)
- SERPINA11: (tissue enriched, 458.6 nTPM)
- GHR: (tissue enhanced, 199.5 nTPM)
- HDHD3 (haloacid dehalogenase like hydrolase domain containing 3): (tissue enhanced, 123.4 nTPM)
- MAOB: (tissue enhanced, 296.9 nTPM)
- ITIH1: (tissue enriched, 1407.7 nTPM)
- ATF5: (tissue enriched, 2375.4 nTPM)
- ONECUT2: (tissue enhanced, 7.9 nTPM)
- RBP4: (tissue enriched, 11054.0 nTPM)
- GNMT: (group enriched, 278.9 nTPM)
- WNT3: (group enriched, 12.0 nTPM)
- DNAJC25: (tissue enriched, 30.0 nTPM)
- RNASE4: (tissue enriched, 447.2 nTPM)
- OGDHL: (tissue enhanced, 74.8 nTPM)
- MT1F: (tissue enhanced, 1026.8 nTPM)
- EPHX2: (tissue enhanced, 311.3 nTPM)
- ENSG00000254979: (tissue enhanced, 6.8 nTPM)
- PBLD: (group enriched, 312.7 nTPM)
- CLEC4M: (group enriched, 58.6 nTPM)
- GCLM: (tissue enhanced, 45.3 nTPM)
- PCSK6: (tissue enhanced, 149.2 nTPM)
- MSMO1: (tissue enhanced, 537.9 nTPM)
- ALDH2 (aldehyde dehydrogenase 2 family member): (tissue enhanced, 801.4 nTPM)
- GLTPD2: (tissue enriched, 75.3 nTPM)
- PCK2: (group enriched, 366.9 nTPM)
- CYP2A7 (cytochrome P450 family 2 subfamily A member 7): (tissue enriched, 162.8 nTPM)
- DCXR: (tissue enriched, 1923.6 nTPM)
- FDPS: (tissue enhanced, 332.6 nTPM)
- LEPR: (tissue enriched, 121.9 nTPM)
- CAPN5: (tissue enhanced, 50.7 nTPM)
- AADAC: (group enriched, 884.4 nTPM)
- GCH1: (tissue enhanced, 58.1 nTPM)
- TTC39C (tetratricopeptide repeat domain 39C): (tissue enhanced, 87.8 nTPM)
- CCNP: (group enriched, 3.0 nTPM)
- TM6SF2: (group enriched, 32.0 nTPM)
- HYAL1: (tissue enhanced, 197.5 nTPM)
- GOLGA6B: (group enriched, 4.0 nTPM)
- APMAP: (tissue enhanced, 302.7 nTPM)
- PCCB: (tissue enhanced, 188.7 nTPM)
- ACADSB (acyl-CoA dehydrogenase short/branched chain): (tissue enhanced, 336.7 nTPM)
- INSIG1 (insulin induced gene 1): (tissue enriched, 526.8 nTPM)
- MMUT: (tissue enhanced, 186.1 nTPM)
- IPMK: (tissue enhanced, 16.9 nTPM)
- MOGAT3: (group enriched, 17.2 nTPM)
- LEAP2: (tissue enriched, 496.1 nTPM)
- C4BPA: (tissue enriched, 1793.3 nTPM)
- AC132217.2: (tissue enriched, 12.2 nTPM)
- RDH16 (retinol dehydrogenase 16): (tissue enriched, 812.5 nTPM)
- ABCA6: (tissue enhanced, 72.9 nTPM)
- FNDC4 (fibronectin type III domain containing 4): (tissue enhanced, 125.5 nTPM)
- MCCC2: (tissue enhanced, 109.5 nTPM)
- FASN: (tissue enhanced, 192.6 nTPM)
- TMBIM6: (tissue enhanced, 1685.6 nTPM)
- CLU: (tissue enhanced, 9103.3 nTPM)
- UGT1A1: (group enriched, 344.8 nTPM)
- HGFAC: (tissue enriched, 223.6 nTPM)
- CCL16: (tissue enriched, 112.4 nTPM)
- HSD17B13 (hydroxysteroid 17-beta dehydrogenase 13): (tissue enriched, 536.4 nTPM)
- SLC13A5: (tissue enriched, 393.9 nTPM)
- DECR2: (tissue enriched, 174.4 nTPM)
- IQGAP2: (tissue enhanced, 105.8 nTPM)
- SLC16A13: (tissue enhanced, 33.8 nTPM)
- SPRYD4 (SPRY domain containing 4): (tissue enhanced, 19.3 nTPM)
- DMGDH: (group enriched, 265.4 nTPM)
- HOGA1: (tissue enhanced, 54.1 nTPM)
- APOC2 (apolipoprotein C2): (tissue enriched, 8987.5 nTPM)
- ENSG00000285330: (tissue enhanced, 7.4 nTPM)
- GLYAT: (group enriched, 651.9 nTPM)
- CYB5A: (tissue enhanced, 2306.7 nTPM)
- ACADL: (tissue enhanced, 26.3 nTPM)
- UGT2B4: (tissue enriched, 1190.8 nTPM)
- STEAP3: (tissue enhanced, 180.3 nTPM)
- SLC25A18: (group enriched, 106.7 nTPM)
- MLIP: (group enriched, 119.5 nTPM)
- CD160: (group enriched, 4.7 nTPM)
- SLC35C1: (tissue enhanced, 92.4 nTPM)
- F7 (coagulation factor VII): (tissue enriched, 128.6 nTPM)
- F2: (tissue enriched, 1138.4 nTPM)
- PROC: (tissue enriched, 584.1 nTPM)
- FOXA2 (forkhead box A2): (tissue enhanced, 34.8 nTPM)
- CMBL: (tissue enhanced, 160.9 nTPM)
- AKR1D1: (tissue enriched, 398.8 nTPM)
- PLA2G2A: (tissue enhanced, 1824.0 nTPM)
- NUGGC: (group enriched, 19.2 nTPM)
- MBNL3 (muscleblind like splicing regulator 3): (tissue enhanced, 54.8 nTPM)
- THPO: (tissue enriched, 33.7 nTPM)
- ARSL: (tissue enhanced, 85.2 nTPM)
- ANGPTL8: (tissue enriched, 408.5 nTPM)
- SDC4 (syndecan 4): (tissue enhanced, 383.9 nTPM)
- SCLY: (tissue enhanced, 37.5 nTPM)
- SIGMAR1: (tissue enhanced, 167.8 nTPM)
- PEX11G: (tissue enhanced, 25.2 nTPM)
- APOM: (tissue enriched, 448.8 nTPM)
- IGFLR1: (tissue enhanced, 47.1 nTPM)
- BCHE: (tissue enriched, 490.0 nTPM)
- NRG1: (tissue enhanced, 15.9 nTPM)
- CPT2: (tissue enhanced, 85.2 nTPM)
- SFXN1: (tissue enhanced, 93.1 nTPM)
- CLRN3: (group enriched, 74.6 nTPM)
- SLC17A4: (group enriched, 47.5 nTPM)
- SMLR1: (tissue enriched, 52.9 nTPM)
- SLC27A2: (tissue enhanced, 269.2 nTPM)
- TPMT: (tissue enhanced, 64.3 nTPM)
- ABCG5: (group enriched, 59.6 nTPM)
- MMAA: (tissue enhanced, 22.9 nTPM)
- GPT: (tissue enhanced, 183.4 nTPM)
- TTPAL: (tissue enhanced, 27.4 nTPM)
- HRG: (tissue enriched, 5081.0 nTPM)
- SERPINA4 (serpin family A member 4): (tissue enriched, 514.2 nTPM)
- SERPINA3: (group enriched, 8462.6 nTPM)
- CYP7A1: (tissue enriched, 46.3 nTPM)
- TRIM49D1: (tissue enhanced, 3.8 nTPM)
- ALDH7A1 (aldehyde dehydrogenase 7 family member A1): (tissue enhanced, 151.7 nTPM)
- CDO1: (tissue enhanced, 473.7 nTPM)
- ARG1: (tissue enriched, 1124.7 nTPM)
- SEC16B: (tissue enhanced, 38.6 nTPM)
- CES1 (carboxylesterase 1): (tissue enriched, 2354.1 nTPM)
- ALDH1A1: (tissue enhanced, 1403.3 nTPM)
- CPB2 (carboxypeptidase B2): (tissue enriched, 1387.2 nTPM)
- MT1E: (tissue enhanced, 1743.4 nTPM)
- ITIH3: (tissue enriched, 798.4 nTPM)
- TRPM8: (group enriched, 29.4 nTPM)
- GCK: (tissue enhanced, 16.7 nTPM)
- SLC39A5: (group enriched, 165.6 nTPM)
- ENSG00000289791: (tissue enhanced, 1.0 nTPM)
- GOLGA6C: (group enriched, 3.5 nTPM)
- OR2V1: (tissue enhanced, 2.0 nTPM)
- SEC14L3: (tissue enhanced, 2.7 nTPM)
- GGH (gamma-glutamyl hydrolase): (tissue enhanced, 176.5 nTPM)
- CFI: (tissue enriched, 917.6 nTPM)
- MASP1: (tissue enhanced, 171.6 nTPM)
- AKR1C8: (group enriched, 6.7 nTPM)
- UGT2B17 (UDP glucuronosyltransferase family 2 member B17): (group enriched, 104.0 nTPM)
